allergic asthma
Rattus norvegicus, Alliance of Genome Resources disease annotations

An extrinsic asthma that is characterized by symptoms that are triggered by an allergic reaction caused by inhaled allergens such as dust mite allergen, pet dander, pollen and mold. The disease has symptom coughing, has symptom wheezing, has symptom shortness of breath or has symptom rapid breathing, and has symptom chest tightness.

Identifier: DOID:9415
Synonyms: extrinsic asthma with acute exacerbation; extrinsic asthma with status asthmaticus
Parent terms: is a respiratory allergy; is a extrinsic asthma
Evidence codes: IEA electronic annotation; IEP expression pattern; IMP mutant phenotype

Associated genes (50):
- Adcy9 (adenylate cyclase 9): marker, IEP PMID:38671520 | implicated via orthology, IEA based on ADCY9 (Hsa)
- Bcl2 (BCL2, apoptosis regulator): marker, IEP PMID:29713367
- Cdhr3 (cadherin-related family member 3): implicated via orthology, IEA based on CDHR3 (Hsa)
- Chit1 (chitinase 1): marker via orthology, IEA based on CHIT1 (Hsa) | implicated via orthology, IEA based on CHIT1 (Hsa)
- Dennd1b (DENN domain containing 1B): implicated via orthology, IEA based on DENND1B (Hsa)
- Epx (eosinophil peroxidase): marker via orthology, IEA based on EPX (Hsa)
- Fas (Fas cell surface death receptor): marker, IEP PMID:29713367
- Faslg (Fas ligand): marker, IEP PMID:29713367
- Gc (vitamin D binding protein): marker via orthology, IEA based on GC (Hsa)
- H2-m10.6l (histocompatibility 2, M region locus 10.6 like): implicated via orthology, IEA based on HLA-B (Hsa), HLA-C (Hsa)
- Hpgds (hematopoietic prostaglandin D synthase): implicated via orthology, IEA based on HPGDS (Hsa)
- Ifngr2 (interferon gamma receptor 2): implicated via orthology, IEA based on IFNGR2 (Hsa)
- Il17a (interleukin 17A): marker via orthology, IEA based on IL17A (Hsa)
- Il17f (interleukin 17F): marker via orthology, IEA based on IL17F (Hsa)
- Il1rl1 (interleukin 1 receptor-like 1): implicated via orthology, IEA based on IL1RL1 (Hsa) | marker via orthology, IEA based on IL1RL1 (Hsa)
- Il33 (interleukin 33): implicated via orthology, IEA based on IL33 (Hsa)
- Il5 (interleukin 5): implicated, IMP PMID:19947994
- Il6 (interleukin 6): implicated via orthology, IEA based on IL6 (Hsa)
- Il7r (interleukin 7 receptor): marker via orthology, IEA based on IL7R (Hsa)
- Lrrc3c (leucine rich repeat containing 3C): implicated via orthology, IEA based on LRRC3C (Hsa)
- Ltc4s (leukotriene C4 synthase): implicated via orthology, IEA based on LTC4S (Hsa)
- Nos1 (nitric oxide synthase 1): implicated via orthology, IEA based on NOS1 (Hsa)
- Nos2 (nitric oxide synthase 2): implicated via orthology, IEA based on NOS2 (Hsa)
- Npsr1 (neuropeptide S receptor 1): implicated via orthology, IEA based on NPSR1 (Hsa)
- Ormdl3 (ORMDL sphingolipid biosynthesis regulator 3): implicated via orthology, IEA based on ORMDL3 (Hsa)
- Pde4d (phosphodiesterase 4D): marker, IEP PMID:30628641
- Pgap3 (post-GPI attachment to proteins phospholipase 3): implicated via orthology, IEA based on PGAP3 (Hsa)
- Ptgdr (prostaglandin D2 receptor): implicated via orthology, IEA based on PTGDR (Hsa)
- Ptgdr2 (prostaglandin D2 receptor 2): implicated, IMP PMID:18097056 | implicated via orthology, IEA based on PTGDR2 (Hsa)
- Ptgdrl1 (prostaglandin D2 receptor-like 1): implicated via orthology, IEA based on PTGDR (Hsa)
- Rnase3 (ribonuclease A family member 3): marker, IEP PMID:19947994
- RT1-A1 (RT1 class Ia, locus A1): implicated via orthology, IEA based on HLA-B (Hsa), HLA-C (Hsa)
- RT1-A2 (RT1 class Ia, locus A2): implicated via orthology, IEA based on HLA-B (Hsa), HLA-C (Hsa)
- RT1-CE1 (RT1 class I, locus1): implicated via orthology, IEA based on HLA-B (Hsa), HLA-C (Hsa)
- RT1-CE11 (RT1 class I, locus CE11): implicated via orthology, IEA based on HLA-B (Hsa), HLA-C (Hsa)
- RT1-CE14 (RT1 class I, locus CE14): implicated via orthology, IEA based on HLA-B (Hsa), HLA-C (Hsa)
- RT1-CE16 (RT1 class I, locus CE16): implicated via orthology, IEA based on HLA-B (Hsa), HLA-C (Hsa)
- RT1-CE2 (RT1 class I, locus CE2): implicated via orthology, IEA based on HLA-B (Hsa), HLA-C (Hsa)
- RT1-Db1 (RT1 class II, locus Db1): implicated via orthology, IEA based on HLA-DRB1 (Hsa)
- RT1-Db2 (RT1 class II, locus Db2): implicated via orthology, IEA based on HLA-DRB1 (Hsa)
- RT1-Ha (RT1 class II, locus Ha): implicated via orthology, IEA based on HLA-DPA1 (Hsa)
- RT1-Hb-ps1 (RT1 class II, locus Hb, pseudogene 1): implicated via orthology, IEA based on HLA-DPB1 (Hsa)
- RT1-M10-ps4 (RT1 class I, locus M10, pseudogene 4): implicated via orthology, IEA based on HLA-B (Hsa), HLA-C (Hsa)
- RT1-M2 (RT1 class Ib, locus M2): implicated via orthology, IEA based on HLA-B (Hsa), HLA-C (Hsa)
- RT1-S3 (RT1 class Ib, locus S3): implicated via orthology, IEA based on HLA-B (Hsa), HLA-C (Hsa)
- Tbx21 (T-box transcription factor 21): implicated via orthology, IEA based on TBX21 (Hsa)
- Tnc (tenascin C): implicated via orthology, IEA based on TNC (Hsa)
- Trpa1 (transient receptor potential cation channel, subfamily A, member 1): implicated, IMP PMID:31969645; IMP (Trpa1<em1Gne>) PMID:31969645; IMP PMID:21841185; 1 more
- Trpv1 (transient receptor potential cation channel, subfamily V, member 1): implicated, IMP PMID:27255083
- Wdr36 (WD repeat domain 36): implicated via orthology, IEA based on WDR36 (Hsa)
